# alpha-galactosidase activity

Organism: Macaca mulatta
Source: Gene Ontology annotations
Aspect: molecular function
Evidence codes: IBA biological aspect of ancestor; IEA electronic annotation

Catalysis of the hydrolysis of terminal, non-reducing alpha-D-galactose residues in alpha-D-galactosides, including galactose oligosaccharides, galactomannans and galactolipids.

Genes annotated directly (3):
- GLA (galactosidase alpha): enables, IBA; IEA
- MYORG (myogenesis regulating glycosidase): enables, IEA
- NAGA (alpha-N-acetylgalactosaminidase): enables, IBA

Identifier: GO:0004557
Synonyms: melibiase activity
Parent terms: is a galactosidase activity
